Organism: Sus scrofa
Source: Gene Ontology annotations
Aspect: biological process
Evidence codes: IEA electronic annotation

Genes annotated directly (1):
- CELSR2 (cadherin EGF LAG seven-pass G-type receptor 2): involved in, IEA

Further genes annotated to more specific terms (1):
- SSBP3 (single stranded DNA binding protein 3)

GO term: neural plate anterior/posterior regionalization
The process that regulates the coordinated growth and differentiation that establishes the non-random anterior-posterior spatial arrangement of the neural plate.
Identifier: GO:0021999
Parent terms: is a anterior/posterior pattern specification; is a neural plate regionalization
Child terms with annotated genes: midbrain-hindbrain boundary initiation (1)
